GO0004668 protein arginine deiminase activity
Homo sapiens, miEAA, miRWalk GO mature

microRNAs (1):
hsa-miR-335-5p
